Set: Papillomavirus Infections
Species: Homo sapiens
Database: Harmonizome dataset HuGE Navigator Gene-Phenotype Associations
Set type: phenotype
Association: gene-phenotype associations by automated GWAS curation
Measurement: genetic association by text-mining

Genes (166):
BARD1, MTHFR, CTLA4, PRDX3, IL1B, MMP1, IL13, TCEAL1, KIR2DS1, RNF139, FCGR3A, CCND1, KIR2DP1, CTNNB1, IL10RA, KRAS, KIR2DL3, FAS, POLI, KIR3DL3, FANCA, TLR2, IFNG, JAK3, KIR2DL2,
EP300, EPHX1, MDM2, IL2RB, IL6, IL18, HLA-C, CD86, KIR2DL1, GSTT1, NAT2, TGFB1, PSMB8, NOS3, TERT, ELF3, HLA-B, IL1A, SLC23A2, PLCE1, PSMB9, GSTM1, TGFBR1, XRCC3, LTA,
CDKN2D, BCL6, HLA-DQB1, HLA-DRB1, MCL1, IL7R, CD83, XRCC1, TAP1, IL13RA2, TP53, TAP2, CD80, KIR3DS1, KIR3DL1, PTK2, FGF3, TUSC3, TP73, MBL2, NOS2, EGFR, CXCR1, HLA-DQA1, PCNA,
IL1RN, MPO, HLA-E, TNF, BRCA2, KIR2DL4, MGMT, SOD2, IRF3, MAPK1, APC, CXCL8, CASP8, EXO1, PMS1, HLA-DRB5, NQO1, PARP1, CBFB, HLA-G, IFNGR2, HLA-DPB1, MME, FCGR2A, MSH6,
HRAS, VEGFA, TLR4, KIR2DS5, GSTP1, RAD54B, CCR2, APEX1, NFE2L2, CYP1B1, TLR9, NOXA1, CTTN, CASP1, XRCC2, BRCA1, OGG1, STAT1, CDKN1A, CSF2RB, BAX, MVP, HFE, RPS19, IL13RA1,
IL3, TAPBP, IL10, CSF2, TMC6, KIR2DS3, HLA-A, KIR2DS2, ERBB4, KLRC2, IL12B, CYBA, NFKB1, KIR2DS4, BIRC5, HLA-DRB3, CXCR2, IL4, BBC3, BRAF, MDM4, FHIT, KIR2DL5A, CDKN2A, PIK3CA,
CYP1A1, PTP4A3, IL2, GPX1, PTEN, CYP2E1, KIR3DL2, AGER, CYP2A6, CDH1, IRF1, FBXW7, ERBB2, IL12A, BRIP1, IL4R
